Organism: Homo sapiens
Source: Enrichr library Rare Diseases GeneRIF ARCHS4 Predictions
Set type: genes associated with a disease
Resource: https://www.ncbi.nlm.nih.gov/gene/about-generif

Genes (200):
ABCC1, ACIN1, ADCK2, ADORA2A, AKT1S1, ANAPC2, AP1B1, AP5B1, APH1A, ARAP1, ARHGAP31, ARHGEF2, ATP2A2, ATXN2L, ATXN7L3, BACH1, BAG6, BAZ2A, BCL3, BRD2, CAPN15, CARM1, CCDC106, CCDC71, CCDC9,
CCHCR1, CD40, CDC34, CDK16, CH507-9B2.1, CHCHD10, CHERP, CHMP4B, CLASRP, CLUH, CMTR1, CNOT3, CRTC2, CSK, CSNK1G2, CTDNEP1, CYTH1, DCAF15, DDX54, DENND5A, DHX37, DHX38, DNM2, DOCK2, DOT1L,
EEF2, EHBP1L1, EHD1, EIF4G1, ELF4, ELL, ERF, FAM53B, FBRS, FBRSL1, FBXL19, FLII, GAK, GRAMD1A, GRINA, GRK2, GYS1, H1-10, H2AX, HELZ2, HMX1, HNRNPL, HNRNPUL1, HTT, INO80E,
INTS1, IRF2BP1, IRF5, KDM2A, KDM5C, KDM6B, KHSRP, KLF13, KLF16, LDB1, LENG8, LYN, MAFG, MAN2B1, MAPKAPK2, MAZ, MBD2, MED25, MEF2D, MFN2, MICALL1, MOGS, MTA1, MYH9, MYO1G,
MYO9B, NCLN, NCOR2, NDOR1, NELFB, NFKB1, NFKBIE, NOP9, OGDH, OGFR, PBX2, PFKFB3, PHF2, PHRF1, PIM3, PLEKHM2, POLR2A, POM121, PPP1R12C, PPP6R1, PPTC7, PRPF19, PRPF8, PRR12, PRRC2A,
PTPN1, RAB35, RAB5C, RAPGEF1, RAVER1, RELB, REXO1, RFTN1, RNF19B, RNF40, RPTOR, SART1, SBF1, SBNO2, SCAF1, SDF4, SENP3, SEPTIN9, SETD1A, SF1, SF3A2, SMG5, SNRNP70, SOCS1, SRC,
SRCAP, SRRM2, STAT5A, STK40, STRN4, SUPT5H, SUPT6H, SZRD1, TAOK2, TCF20, TESK1, TICAM1, TLN1, TMEM250, TMEM259, TMEM63B, TNFAIP2, TNIP1, TRABD, TRAF1, TRAF3, TRAPPC10, TRIM25, TRIP10, TRIP12,
TRRAP, TTC7A, TYK2, U2AF2, UBALD2, UNC93B1, UPF1, USF2, USP12, USP19, WDTC1, XAB2, YBX3, ZC3H12A, ZMIZ2, ZMYND15, ZNF316, ZNF592, ZNF598, ZNF628, ZNF710, ZNF768, ZNF777, ZNF787, ZNF865

Gene set: Chromosome 22 trisomy
